Organism: Candida albicans SC5314
Source: Gene Ontology annotations
Aspect: cellular component
Evidence codes: IBA biological aspect of ancestor; IDA direct assay; IEA electronic annotation

Genes annotated directly (6):
- SGO1 (Sgo1p): located in, IDA PMID:34407255
- DCC1 (Dcc1p): is active in, IBA
- MCD1 (kleisin alpha): located in, IDA PMID:31249561
- CSE4 (centromeric DNA-binding histone H3-like protein): located in, IDA PMID:15272074
- STH1: located in, IDA PMID:31249561
- MIF2 (Mif2p): located in, IDA PMID:15272074

Genes annotated directly: located in, IEA (9):
ESC4 PPH21 NUF2 RAD51 TPD3 CAALFM_CR02680WA VPS75 IPL1 BUB1

Further genes annotated to more specific terms (60):
SIN3 CDC5 BUB3 DAD3 MTW1 NSL1 SPT6 ORC4 SMC1 CAALFM_CR05840WA HST1 SMC2 TOP2 CDC14 STU2 SCM3 CAALFM_C105750CA ESA1 HHT21 HST3 GLC7 SMC3 IML3 PDS5 HHT1
CAALFM_CR06920WA KRP1 DAD1 BRN1 KAR3 CAALFM_C604120CA MAD2 CAALFM_C101590CA APC1 SPC19 DUO1 CAALFM_C108150CA CAALFM_C405340WA SPC34 MPS1 HSK3 CAALFM_C201730WA DAD2 YCS4 CAALFM_C304690CA CHL4 HTA1 CSM1 CAALFM_CR06450WA ASK1
DAM1 CAALFM_C207510WA NNF1 MCM2 HST2 CAALFM_C112660WA HHT2 HDA1 DAD4 CAALFM_CR01070WA

GO term: chromosome, centromeric region
The region of a chromosome that includes the centromeric DNA and associated proteins. In monocentric chromosomes, this region corresponds to a single area of the chromosome, whereas in holocentric chromosomes, it is evenly distributed along the chromosome.
Identifier: GO:0000775
Synonyms: centromere complex; chromosome, centric region
Parent terms: is a chromosomal region
Child terms with annotated genes: condensed chromosome, centromeric region (48); pericentric heterochromatin (16); chromosome, centromeric core domain (10)
